Glioblastoma
Homo sapiens, miEAA, miRWalk Diseases mature

microRNAs (31):
hsa-let-7a-5p, hsa-let-7d-5p, hsa-miR-124-3p, hsa-miR-128-3p, hsa-miR-137-3p, hsa-miR-146b-3p, hsa-miR-146b-5p, hsa-miR-153-3p, hsa-miR-17-5p, hsa-miR-181a-5p, hsa-miR-18a-5p, hsa-miR-190a-5p, hsa-miR-192-5p, hsa-miR-195-5p, hsa-miR-196a-5p, hsa-miR-199b-5p, hsa-miR-19a-3p, hsa-miR-20a-5p, hsa-miR-21-5p, hsa-miR-218-5p, hsa-miR-221-3p, hsa-miR-222-3p, hsa-miR-24-3p, hsa-miR-26a-5p, hsa-miR-326,
hsa-miR-34a-5p, hsa-miR-451a, hsa-miR-483-5p, hsa-miR-7-5p, hsa-miR-92a-3p, hsa-miR-93-5p
